Organism: Drosophila melanogaster
Source: Gene Ontology annotations
Aspect: biological process
Evidence codes: IMP mutant phenotype

Genes annotated directly (2):
- didum (dilute class unconventional myosin): involved in, IMP PMID:19481457
- Lasp (lasp): involved in, IMP PMID:19036801

GO term: positive regulation of germ plasm oskar mRNA localization
Any process that activates or increases the frequency, rate or extent of the process in which oskar mRNA is transported to, or maintained in, the germ plasm.
Identifier: GO:0045856
Synonyms: positive regulation of germ plasm oskar mRNA localisation; up regulation of germ plasm oskar mRNA localization; up-regulation of germ plasm oskar mRNA localization; upregulation of germ plasm oskar mRNA localization
Parent terms: is a regulation of germ plasm oskar mRNA localization; is a positive regulation of intracellular mRNA localization
Regulates: positively regulates germ plasm oskar mRNA localization
